Organism: Danio rerio
Source: Gene Ontology annotations
Aspect: molecular function
Evidence codes: IBA biological aspect of ancestor; IEA electronic annotation; ISS sequence or structural similarity

Genes annotated directly (1):
- trpt1: enables, IEA; ISS; IBA

GO term: tRNA 2'-phosphotransferase activity
Catalysis of the reaction: 2'-phospho-[ligated tRNA] + NAD+ = mature tRNA + ADP ribose 1'',2''-phosphate + nicotinamide + H2O. This reaction is the transfer of the splice junction 2-phosphate from ligated tRNA to NAD+ to produce ADP-ribose 1'-2' cyclic phosphate.
Identifier: GO:0000215
Parent terms: is a phosphotransferase activity, alcohol group as acceptor; is a catalytic activity, acting on a tRNA
